Phenotype: decreased mitotic recombination
Species: Schizosaccharomyces pombe
Database: PomBase single-locus phenotype annotations
Description: A cellular process phenotype in which the occurrence of mitotic recombination is decreased.
Identifier: FYPO:0000482
Synonyms: decreased mitotic recombination during vegetative growth; reduced mitotic recombination
Parent terms: is a abnormal mitotic recombination; is a decreased DNA recombination during vegetative growth
Child terms with annotated genes: decreased mitotic recombination at hotspot (2); globally decreased mitotic recombination (1); decreased mitotic recombination at centromere (3); decreased mitotic recombination at chromosome arms (4)

Genes whose perturbation gives this phenotype (5):
- csk1 (cyclin-dependent kinase-activating kinase Csk1): csk1delta (deletion, cell growth assay) PMID:18231579
- dsk1 (SR protein-specific kinase Dsk1): dsk1delta (deletion, microscopy) PMID:39789818
- rad52 (DNA recombination mediator Rad52 (previously Rad22)): rad52delta (deletion, Other) PMID:11104907
- rlp1 (RecA family ATPase Rlp1): rlp1delta (deletion, cell growth assay) PMID:15336631
- xlf1 (XRCC4-like factor xlf1): xlf1-AA (amino_acid_mutation, Not assayed or wild type, Other) PMID:25533340

Further genes annotated to more specific terms (5):
- mre11 (Mre11 nuclease)
- pmt3 (small ubiquitin-like modifier pmt3)
- rad50 (DNA repair protein Rad50)
- rad51 (RecA family recombinase RAD51)
- rad54 (DNA repair protein)
